Organism: Homo sapiens
Source: Human Phenotype Ontology gene annotations

Genes with this phenotype in their diseases (6):
- FGF10 (fibroblast growth factor 10): lacrimoauriculodentodigital syndrome 3 (OMIM:620193, 7/7); Lacrimoauriculodentodigital syndrome (ORPHA:2363, occasional); aplasia of lacrimal and salivary glands (OMIM:180920)
- FGFR2 (fibroblast growth factor receptor 2): LADD syndrome 1 (OMIM:149730, 3/4); Lacrimoauriculodentodigital syndrome (ORPHA:2363, occasional)
- FGFR3 (fibroblast growth factor receptor 3): lacrimoauriculodentodigital syndrome 2 (OMIM:620192, 2/2); Lacrimoauriculodentodigital syndrome (ORPHA:2363, occasional)
- GLI2 (GLI family zinc finger 2): holoprosencephaly 9 (OMIM:610829, 1/4)
- TP63 (tumor protein p63): Limb-mammary syndrome (ORPHA:69085, frequent); EEC syndrome (ORPHA:1896, very frequent); Rapp-Hodgkin syndrome (OMIM:129400, 1/1)
- UBR1 (ubiquitin protein ligase E3 component n-recognin 1): Johanson-Blizzard syndrome (OMIM:243800); Johanson-Blizzard syndrome (ORPHA:2315, frequent)

Phenotype: Absent lacrimal punctum
No identifiable superior and/or inferior lacrimal punctum.
Identifier: HP:0001092
Synonyms: Absent lacrimal gland puncta; Absent lacrimal openings; Absent lacrimal puncta; Aplasia of lacrimal puncta; Lacrimal puncta aplasia; Lacrimal punctum, absence
Parent terms: is a Abnormal lacrimal punctum morphology
